# GALR1/2/3 -> POMC/NPY Production

Organism: Homo sapiens
Source: Enrichr library Elsevier Pathway Collection
Set type: genes taking part in a curated pathway
Resource: http://www.transgene.ru/disease-pathways/

Genes (21):
AKT1 CREB1 GAL GALR1 GALR2 GALR3 GNA11 GNAI1 GNAI2 GNAQ ITPR1 MAP2K1 MAP2K2 MAPK1 MAPK3 NPY PDPK1 POMC RAF1 RASGRF1 RASGRP1
